TEAD3 (TEA domain transcription factor 3)
Homo sapiens, ChEA3 tissue library, all tissues

Content: genes co-expressed with the factor in samples of this tissue

Co-expressed genes (300):
RHBDF1, CNOT12, SERPINH1, PTK7, LAMB2, SLC12A4, CDC42EP1, MXRA8, BCAR1, MYO1C, VASN, FKBP10, EFEMP2, ARHGEF17, MYL9, SLC39A7, MFGE8, HDLBP, PDLIM7, TAGLN, RRBP1, SYDE1, YAP1, DAG1, CHPF,
GPC1, CREB3L1, ADGRA2, SNX33, PARVA, LZTS2, COL16A1, NHSL3, ACTN1, PLXNB2, EPS8L2, NDST1, FSTL1, LAMC1, POLR2MP1, SMTN, SH3PXD2A, NIBAN2, ACTN4, COL6A2, SCARF2, COL18A1, DMPK, BCL9L, EMILIN1,
PXDN, NXN, COL6A1, EHD2, NT5DC2, COL1A1, DAPK3, PDGFRB, COL5A1, ERF, GIPC1, SLC2A4RG, RAB11FIP3, CTNNA1, CD151, KIRREL1, CASKIN2, PCOLCE, MRC2, CKAP4, GAS6, SH3BP4, JUP, STC2, SHC1,
NFE2L1, LOXL1, SIX5, CEP170B, LRP5, ADCY6, CDC42BPB, TPM2, GLIS2, MRGPRF, AJUBA, ABL1, LAMB1, LAMA5, KIF1C, NECTIN2, LOXL2, EPHB4, ATN1, PLOD1, TEAD1, EXT1, CD248, PACSIN3, ARFGAP1,
RARG, NR2F6, LASP1, TRAM2, SLC4A2, DENND2B, PRSS8, SEC61A1, DVL3, SCRIB, NOTCH3, NCOR2, PLXNA1, MYOF, DVL1, POFUT2, INPPL1, B4GALT2, ADAMTS7, TNFRSF12A, SERINC2, MOGS, TEAD2, ITGB5, AKT1,
KANK2, SACK1H, KDELR1, CTNND1, SSC5D, CAVIN1, FBLN1, TPM4, IGFBP4, IRS1, FOXP4, SCAF1, ESRP2, RAB11FIP5, MARVELD1, ZBTB12, BMP1, MMP2, PTPRF, CPZ, ZC3H7B, NFATC4, RTEL1-TNFRSF6B, TSPAN9, AKT1S1,
NID1, ANKRD52, CALD1, INF2, LMNA, MAP3K6, SP6, SORBS3, AGRN, TIMP2, ARHGEF16, BCAM, CARM1, TNRC18, TNS2, RBPMS, SHB, OBSL1, ZNF629, NACC1, GANAB, CSNK1E, CCN1, SLC39A13, SSH3,
CAPNS1, DAB2IP, CUL7, COL12A1, LSR, TMEM214, NHERF2, SLC9A1, VWA1, ZNF219, FZD2, PLCB3, LRP1, FBLIM1, OSMR, WNT5B, PKP3, FBLN2, BOK, PPP1R13L, P3H3, P4HB, ASAP3, PHLDA3, RRAS,
MMP15, RECQL4, VCL, FRMD6, SURF4, TAOK2, CSNK1D, LTBP4, EVPL, LLGL2, RHOC, INTS1, CDC42BPG, ZNF865, GNA11, MGAT4B, ARHGAP23, EPS8L1, ARHGDIA, TMEM184B, TRAF7, PALLD, RCN3, LRRC59, GJD3,
SLC25A10, CPSF1, ADAMTS2, PTPA, FN1, TMEM132A, FGFR4, ARHGAP39, ADAM33, ZNF469, FGFR1, EVC, MYLK, FBXL19, PTOV1, FGFRL1, SELENON, EIF4G1, FLNA, PODN, COL6A3, SRF, SACK1G, CCN2, BGN,
CRIM1, PCGF2, COL4A2, SPINDOC, MRGPRX1, GPR107, SLC1A5, GPR176, COL5A2, ZNF653, TUBB6, PTPN23, LMNB2, MAP4, LARGE2, STRN4, NID2, TFE3, CLDN4, ZNF768, WWC2, PLXNB1, TRAF4, FERMT2, SPINT1,
CLIC4, MICALL1, PIK3R2, TGFB1I1, AP3D1, BAG6, PIEZO1, RAD23B, TEAD4, PRR12, MYH9, CYTH3, AMOTL2, CAMSAP3, SMPD4, LZTR1, RAI14, PTMS, CAPN1, SH3GLB2, SH3GL1, CUEDC1, FSTL3, SH3PXD2B, TRIM28
